# negative regulation of natural killer cell activation

Organism: Bos taurus
Source: Gene Ontology annotations
Aspect: biological process
Evidence codes: IEA electronic annotation

Any process that stops, prevents, or reduces the frequency, rate or extent of natural killer cell activation.

Genes annotated directly (1):
- CLNK (cytokine dependent hematopoietic cell linker): involved in, IEA

Identifier: GO:0032815
Synonyms: down regulation of natural killer cell activation; down-regulation of natural killer cell activation; downregulation of natural killer cell activation; negative regulation of NK cell activation
Parent terms: is a regulation of natural killer cell activation; is a negative regulation of lymphocyte activation
Regulates: negatively regulates natural killer cell activation
